GO term: cell communication by electrical coupling involved in cardiac conduction
Species: Canis lupus familiaris
Database: Gene Ontology annotations
Description: The process that mediates signaling interactions between one cell and another cell by transfer of current between their adjacent cytoplasms via intercellular protein channels and contributes to the process of cardiac conduction.
Identifier: GO:0086064
Parent terms: is a cell communication by electrical coupling; is a cell communication involved in cardiac conduction
Child terms with annotated genes: atrial cardiac muscle cell to AV node cell communication by electrical coupling (1); AV node cell to bundle of His cell communication by electrical coupling (2); bundle of His cell to Purkinje myocyte communication by electrical coupling (1)
Aspect: biological process
Evidence codes: IEA electronic annotation

Genes annotated directly (1):
- GJA5 (gap junction protein alpha 5): involved in, IEA

Further genes annotated to more specific terms (1):
- GJC1 (gap junction protein gamma 1)
